GO term: hyalurononglucosaminidase activity
Species: Canis lupus familiaris
Database: Gene Ontology annotations
Description: Catalysis of the random hydrolysis of (1->4) linkages between N-acetyl-beta-D-glucosamine and D-glucuronate residues in hyaluronate.
Identifier: GO:0004415
Synonyms: hyaluronoglucosaminidase activity
Parent terms: is a hexosaminidase activity
Aspect: molecular function
Evidence codes: IBA biological aspect of ancestor; IEA electronic annotation

Genes annotated directly (2):
- HYAL4 (hyaluronidase 4): enables, IEA; IBA
- SPAM1 (sperm adhesion molecule 1): enables, IEA; IBA

Genes annotated directly: enables, IEA (4):
- CEMIP (cell migration inducing hyaluronidase 1)
- CEMIP2 (cell migration inducing hyaluronidase 2)
- HYAL1 (hyaluronidase 1)
- HYAL6 (hyaluronidase 6)
